Organism: Homo sapiens
Source: Harmonizome dataset NURSA Protein Complexes
Set type: protein complex
Association: protein-protein complex associations by identification of protein in complex recovered using IP-MS
Measurement: protein complex by immuno-precipitation followed by mass spectrometry

Genes (47):
ACTB, ADPRS, AHCTF1, AIMP1, CABLES1, CCDC25, CPD, DARS1, DCD, DENND2A, DSG1, EEF1A1, EEF1G, EPRS1, FHL3, FTH1, HDLBP, HNRNPU, HSP90AB1, HSPA1A, HSPA4, HSPA8, HSPB1, KARS1, LARS1,
MARS1, NAA40, NOL11, NSUN4, NUCLEOLIN, PRDX2, RARS1, RPL11, RPL22, RPLP2, RPS3, RRM2, TAF3, TIFA, TRIM21, TUBA1C, TUBA4A, TUBB, TUBB4B, UTP15, VIM, WDR43

Gene set: BL1166 (TRIM24)
